Organism: Homo sapiens
Source: Harmonizome dataset WikiPathways Pathways 2014
Set type: pathway

Genes (21):
- A4GALT (alpha 1,4-galactosyltransferase (P1PK blood group))
- ABO (ABO, alpha 1-3-N-acetylgalactosaminyltransferase and alpha 1-3-galactosyltransferase)
- B3GALNT1 (beta-1,3-N-acetylgalactosaminyltransferase 1 (Globoside blood group))
- B3GALT5 (beta-1,3-galactosyltransferase 5)
- FUT1 (fucosyltransferase 1 (H blood group))
- FUT2 (fucosyltransferase 2 (H blood group))
- FUT9 (fucosyltransferase 9)
- GALNT2 (polypeptide N-acetylgalactosaminyltransferase 2)
- GBGT1 (globoside alpha-1,3-N-acetylgalactosaminyltransferase 1 (FORS blood group))
- GCNT1 (glucosaminyl (N-acetyl) transferase 1)
- ST3GAL1 (ST3 beta-galactoside alpha-2,3-sialyltransferase 1)
- ST3GAL2 (ST3 beta-galactoside alpha-2,3-sialyltransferase 2)
- ST6GAL1 (ST6 beta-galactoside alpha-2,6-sialyltransferase 1)
- ST6GAL2 (ST6 beta-galactoside alpha-2,6-sialyltransferase 2)
- ST6GALNAC1 (ST6 N-acetylgalactosaminide alpha-2,6-sialyltransferase 1)
- ST6GALNAC2 (ST6 N-acetylgalactosaminide alpha-2,6-sialyltransferase 2)
- ST6GALNAC3 (ST6 N-acetylgalactosaminide alpha-2,6-sialyltransferase 3)
- ST6GALNAC4 (ST6 N-acetylgalactosaminide alpha-2,6-sialyltransferase 4)
- ST6GALNAC5 (ST6 N-acetylgalactosaminide alpha-2,6-sialyltransferase 5)
- ST6GALNAC6 (ST6 N-acetylgalactosaminide alpha-2,6-sialyltransferase 6)
- ST8SIA1 (ST8 alpha-N-acetyl-neuraminide alpha-2,8-sialyltransferase 1)

Set: Globo Sphingolipid Metabolism(Homo sapiens)
Link: http://www.wikipathways.org/instance/WP1424_r83526
